Organism: Homo sapiens
Source: Harmonizome dataset GO Biological Process Annotations 2023
Set type: biological process
Association: gene-biological process associations from curated gene annotations
Measurement: association by literature curation

Genes (10):
ADAM8, BST1, FUT7, FUT9, ICAM1, JAM3, LYVE1, OLFM4, PLVAP, THY1

Gene set: regulation of cellular extravasation
Any process that modulates the frequency, rate, or extent of cellular extravasation. (Gene Ontology, GO_0002691)
Link: http://amigo.geneontology.org/amigo/term/GO_0002691
